Organism: Homo sapiens
Source: Rat Genome Database Pathway Ontology annotations
Evidence codes: EXP inferred from experiment

Genes annotated directly: EXP from SMPDB (30):
- SCN10A (sodium voltage-gated channel alpha subunit 10)
- ADRA1A (adrenoceptor alpha 1A)
- CHRNB2 (cholinergic receptor nicotinic beta 2 subunit)
- FXYD2 (FXYD domain containing ion transport regulator 2)
- KCND2 (potassium voltage-gated channel subfamily D member 2)
- SLC6A2 (solute carrier family 6 member 2)
- CACNB1 (calcium voltage-gated channel auxiliary subunit beta 1)
- ATP1A3 (ATPase Na+/K+ transporting subunit alpha 3)
- ATP1B3 (ATPase Na+/K+ transporting subunit beta 3)
- GRIN3A (glutamate ionotropic receptor NMDA type subunit 3A)
- ATP1A1 (ATPase Na+/K+ transporting subunit alpha 1)
- GRIN2A (glutamate ionotropic receptor NMDA type subunit 2A)
- SLC6A4 (solute carrier family 6 member 4)
- DRD1 (dopamine receptor D1)
- PCSK2 (proprotein convertase subtilisin/kexin type 2)
- GRIN1 (glutamate ionotropic receptor NMDA type subunit 1)
- ATP1B1 (ATPase Na+/K+ transporting subunit beta 1)
- SLC6A3 (solute carrier family 6 member 3)
- KCNIP2 (potassium voltage-gated channel interacting protein 2)
- ATP1B2 (ATPase Na+/K+ transporting subunit beta 2)
- CACNA1A (calcium voltage-gated channel subunit alpha1 A)
- POMC (proopiomelanocortin)
- ATP1A4 (ATPase Na+/K+ transporting subunit alpha 4)
- SCN1B (sodium voltage-gated channel beta subunit 1)
- ATP1B4 (ATPase Na+/K+ transporting family member beta 4)
- CHRNA4 (cholinergic receptor nicotinic alpha 4 subunit)
- CACNA2D2 (calcium voltage-gated channel auxiliary subunit alpha2delta 2)
- ATP1A2 (ATPase Na+/K+ transporting subunit alpha 2)
- OPRM1 (opioid receptor mu 1)
- HTR1A (5-hydroxytryptamine receptor 1A)

Pathway: tramadol pharmacodynamics pathway
The pathway of tramadol-target interaction and of the biochemical or physiological responses to drug. Tramadol is an analgesic used for the treatment of pain. The drug and its o-desmethyl metabolite are weak, but selective opiate receptor 3 (OP3) agonists. Genetic variations can cause differences in the response of the organism to the drug.
Identifier: PW:0001100
Parent terms: is a tramadol drug pathway
